Head Titubation
Homo sapiens, Harmonizome dataset DisGeNET Gene-Phenotype Associations

A head tremor of moderate speed (3 to 4 Hz) in the anterior-posterior direction. (Human Phenotype Ontology, HP_0002599)

Link: https://www.disgenet.org/browser/0/1/0/C1608410
Set type: phenotype
Association: gene-phenotype associations curated from genetic association studies
Measurement: genetic association by data aggregation from genome-wide association and other genetic association studies

Genes (7):
GJC2 HIBCH KIF1C MECP2 NKX6-2 PLP1 UCHL1
